Organism: Mus musculus
Source: Enrichr library MGI Mammalian Phenotype Level 4 2024
Set type: genes associated with a phenotype
Resource: http://www.informatics.jax.org/

Genes (13):
- Abcb10 (ATP-binding cassette, sub-family B member 10)
- Ahsp (alpha hemoglobin stabilizing protein)
- Ercc2 (excision repair cross-complementing rodent repair deficiency, complementation group 2)
- Fcer1g (Fc receptor, IgE, high affinity I, gamma polypeptide)
- Hba-a1 (hemoglobin alpha, adult chain 1)
- Hba-x (hemoglobin X, alpha-like embryonic chain in Hba complex)
- Hbb (hemoglobin beta chain complex)
- Nr2c1 (nuclear receptor subfamily 2, group C, member 1)
- Nr2c2 (nuclear receptor subfamily 2, group C, member 2)
- Pim1 (Pim1, proto-oncogene, serine/threonine kinase)
- Scn2a (sodium channel, voltage-gated, type II, alpha)
- Slc4a1 (solute carrier family 4 (anion exchanger), member 1)
- TMEM14B

Gene list: Abnormal Hemoglobin MP:0001588
